Organism: Homo sapiens
Source: Enrichr library Rummagene signatures
Set type: gene sets mined from supplementary tables of open-access papers
Resource: https://rummagene.com/

Labelled up (20):
- EIF4A2 (eukaryotic translation initiation factor 4A2)
- CAND1 (cullin associated and neddylation dissociated 1)
- LLGL1 (LLGL scribble cell polarity complex component 1)
- ATIC (5-aminoimidazole-4-carboxamide ribonucleotide formyltransferase/IMP cyclohydrolase)
- FHL1 (four and a half LIM domains 1)
- HSP90B2P (heat shock protein 90 beta family member 2, pseudogene)
- RAC1 (Rac family small GTPase 1)
- EPHX2 (epoxide hydrolase 2)
- ALDH16A1 (aldehyde dehydrogenase 16 family member A1)
- HSP90B1 (heat shock protein 90 beta family member 1)
- PARK7 (Parkinsonism associated deglycase)
- PPIA (peptidylprolyl isomerase A)
- RPL21 (ribosomal protein L21)
- KPNB1 (karyopherin subunit beta 1)
- SEC14L3 (SEC14 like lipid binding 3)
- DCXR (dicarbonyl and L-xylulose reductase)
- GNA11 (G protein subunit alpha 11)
- HSPH1 (heat shock protein family H (Hsp110) member 1)
- LRBA (LPS responsive beige-like anchor protein)
- ALPL (alkaline phosphatase, biomineralization associated)

Gene list: PMC6103977-12864 2018 4982 MOESM3 ESM.xlsx-TableS7 Proteins Netw UP S3 d-Unnamed 8
Study: PMC6103977
